intestinal atresia
Homo sapiens, Rat Genome Database disease ontology annotations

Congenital obliteration of the lumen of the intestine, with the ILEUM involved in 50% of the cases and the JEJUNUM and DUODENUM following in frequency. It is the most frequent cause of INTESTINAL OBSTRUCTION in NEWBORNS. (From Stedman, 25th ed)

Identifier: DOID:10486
Synonyms: apple peel intestinal atresia; apple peel small bowel syndrome; Apple Peel Syndrome; Apple Peel Syndromes; Congenital Intestinal Atresia; Congenital Intestinal Atresias
Parent terms: is a intestinal disease; is a Digestive System Abnormalities
Child terms with annotated genes: duodenal atresia (8); Stromme syndrome (1); multiple intestinal atresia (1); Gastrointestinal Defects and Immunodeficiency Syndrome 2 (1); Martinez-Frias Syndrome (1); Mitchell-Riley Syndrome (1)
Evidence codes: IAGP association of genotype and phenotype; ISS sequence or structural similarity

Genes annotated directly (4):
- FGF10 (fibroblast growth factor 10): ISS from MouseDO
- CENPF (centromere protein F): IAGP from ClinVar PMID:25741868
- IARS1 (isoleucyl-tRNA synthetase 1): IAGP from ClinVar PMID:25741868
- FGFR2 (fibroblast growth factor receptor 2): ISS from MouseDO

Further genes annotated to more specific terms (10):
ALDH1A2, PI4KA, MYCN, TTC7A, RFX6, GATA6, GLYR1, MED12, AMER1, KDM5C
